# rubredoxin-NAD+ reductase activity

Organism: Pseudomonas aeruginosa PAO1
Source: Gene Ontology annotations
Aspect: molecular function
Evidence codes: IEA electronic annotation

Catalysis of the reaction: 2 reduced [rubredoxin] + NAD+ + H+ = 2 oxidized [rubredoxin] + NADH.

Genes annotated directly (1):
- PA5349 (rubredoxin reductase): enables, IEA

Identifier: GO:0015044
Synonyms: NADH:rubredoxin reductase activity
Parent terms: is a rubredoxin-NAD(P)H reductase activity
